# amino acid binding (GO:0016597)

Organism: Mus musculus
Source: miEAA, GO Annotations indirect mature

microRNAs (43):
- mmu-miR-10a-5p
- mmu-miR-10b-5p
- mmu-miR-1187
- mmu-miR-1195
- mmu-miR-122-5p
- mmu-miR-124-3p
- mmu-miR-126a-5p
- mmu-miR-127-5p
- mmu-miR-129-5p
- mmu-miR-139-5p
- mmu-miR-1905
- mmu-miR-190a-5p
- mmu-miR-22-3p
- mmu-miR-26a-5p
- mmu-miR-3082-5p
- mmu-miR-3089-5p
- mmu-miR-30e-5p
- mmu-miR-335-3p
- mmu-miR-339-5p
- mmu-miR-344g-5p
- mmu-miR-411-3p
- mmu-miR-431-5p
- mmu-miR-466a-5p
- mmu-miR-466b-5p
- mmu-miR-466c-5p
- mmu-miR-466d-5p
- mmu-miR-466e-5p
- mmu-miR-466i-5p
- mmu-miR-466k
- mmu-miR-466l-5p
- mmu-miR-466o-5p
- mmu-miR-466p-5p
- mmu-miR-470-5p
- mmu-miR-484
- mmu-miR-511-5p
- mmu-miR-541-5p
- mmu-miR-547-3p
- mmu-miR-590-3p
- mmu-miR-669e-5p
- mmu-miR-706
- mmu-miR-758-3p
- mmu-miR-7b-5p
- mmu-miR-804
